GO term: embryonic brain development
Species: Xenopus laevis
Database: Gene Ontology annotations
Description: The process occurring during the embryonic phase whose specific outcome is the progression of the brain over time, from its formation to the mature structure.
Identifier: GO:1990403
Parent terms: is a embryonic organ development
Aspect: biological process
Evidence codes: IMP mutant phenotype; ISS sequence or structural similarity

Genes annotated directly (2):
- smarca5.S (SNF2 related chromatin remodeling ATPase 5 S homeolog): acts upstream of or within, IMP PMID:16169710
- tbc1d23.S (TBC1 domain family member 23 S homeolog): acts upstream of or within, ISS
